Interleukin-21 (IL21)
Therapeutic Target Database, clinical trial target

Gene: IL21
Synonyms: Za11; Interleukin21; IL-21
Class: Cytokine: interleukin
Function: May promote the transition between innate and adaptive immunity. Induces the production of IgG(1) and IgG(3) in B-cells. May play a role in proliferation and maturation of natural killer (NK) cells in synergy with IL15. May regulate proliferation of mature B- and T-cells in response to activating stimuli. In synergy with IL15 and IL18 stimulates interferon gamma production in T-cells and NK cells. During T-cell mediated immune response may inhibit dendritic cells (DC) activation and maturation. Cytokine with immunoregulatory activity.

Drugs by highest clinical status
Phase 2: IL-21 (modulator)
Phase 1: NN-8828
